# hsa-miR-4520b-3p

Organism: Homo sapiens
Source: Enrichr library TargetScan microRNA 2017
Set type: predicted targets of a microRNA
Resource: http://www.targetscan.org/

Genes (1938):
ZNRF3, GTPBP10, CHRM1, ATF5, NFIA, THSD4, SPINK9, PRND, LIN28A, PMP22, KCNK15, GRIP2, ARHGEF12, CCDC141, CENPU, EXOG, ARL6IP1, GNAO1, GAS1, ITPRIPL2, MTMR2, LHX6, S1PR3, ITGB1BP2, SPN,
PLXNA2, AGPAT3, MUC20, SETBP1, GNAL, WSCD2, BMF, RAB9B, ATP2A2, CTTNBP2NL, RRP15, GRSF1, XYLB, SPIN3, RASGRP1, IKBKB, FBXL20, DLGAP2, SHTN1, GLIS3, PLEKHA6, FAM117B, SLC25A20, MFAP3L, MATN1,
ZNF621, DNAJB5, HGSNAT, SNRNP25, MCTP2, GAB1, NR3C2, ARHGEF28, PHF24, COL4A4, ACVR1C, GNB5, EDEM1, CERT1, PDE4D, TXLNG, DLG3, PPP2R2C, TATDN3, RELN, MB21D2, SEC14L5, SPATS2L, SMU1, KCTD12,
SIRT3, ADAMTS2, ABCC5, XPOT, NOTCH1, PKIB, TTC28, CUL3, KLB, GATC, VWA8, KLK15, IL17A, NID1, MTDH, BSDC1, SHROOM2, ZNF629, OR51E1, KSR1, DPYSL2, RBM47, ABHD2, PHF21A, BAGE4,
ADPRHL1, DNAL1, OPRM1, RAB17, RCN2, TIMM50, TRMT10A, PDIA3, ANO2, WDR82, TMEM64, ZNF510, EBF1, UNC45B, EGR3, KCTD10, PHC1, PLEKHH1, TET3, TJP2, CD46, ATP2B3, CDH1, ZBTB44, SELENOI,
TMCC1, DCUN1D5, UGDH, SUCLG2, CNOT6L, TNS1, CSF2RB, AMIGO2, SPTLC3, GABRB3, SCML1, SYN2, MGAT3, GPD2, TSPAN11, AKR7L, CALN1, CDC42EP3, FSTL5, DSG1, ROBO2, KCNB1, OTULIN, TET2, RORA,
MIER1, CYYR1, OSBPL3, LAG3, PTAR1, LHX1, CASP2, RNF121, BLCAP, RFX2, BHLHE41, PGM1, ZNF33A, PYROXD1, ONECUT2, PCYT1B, PPCS, YOD1, LETM1, TULP4, PARP16, GPT2, CAMSAP1, PRPF31, GALC,
NHSL3, PSD3, CYSLTR1, SLC44A1, SLC6A9, KCNQ3, TBKBP1, MDM4, IL15, ZNF714, MAMDC2, PDCD2, SHC3, SMARCA5, PRKN, E2F3, FBXO36, CPLX4, GLUD1, CPSF7, PTGFR, GORAB, MSRB2, VEZT, DGKI,
TPSAB1, ZNF84, CNOT1, NEDD4L, FGFR4, ZNF827, PTPA, KRT77, TEX261, FOXE1, ZBTB21, VPS13A, ABLIM1, YARS2, EMC1, WNK1, CREB3L4, CD86, SMARCE1, KCNMA1, SH3D19, CCDC34, TRIM56, HOOK3, JPH1,
SPIN1, ACADSB, GCH1, NCOA3, KLF1, TMPO, CYSTM1, TECRL, INHBB, NBPF3, EXOC6, SLC4A4, PDZD7, TRIB3, UTP25, IRGQ, ATCAY, LRRC8D, EIF2AK3, DIPK2B, ZBTB4, LYZL1, SOCS4, TBX15, POU2F1,
DYRK1A, STARD4, SOWAHB, SRP19, DISC1, AOC3, ID4, ESYT3, SFXN2, TENT2, NBEA, CBR1, MUC16, IFT70A, ZCCHC2, PLAC4, ZDHHC22, SOCS5, PSG9, ITGAV, PCARE, POC1B-GALNT4, GATA6, KPNA4, GTF2H5,
ALG1, RB1, SLC37A3, NBPF4, ARHGAP29, GATD1, ARHGAP26, ZNF704, SLAMF8, TAOK1, NEK11, RC3H1, RALA, ZFYVE27, MIMS2, PLEKHA8, CUX2, HS2ST1, SSH3, CLEC18C, RLIM, FGB, IQCH, SDK2, CDCP1,
MYRIP, LEPR, CRACD, AMPH, ATP6V1C1, VAMP4, BACH2, HLA-DPB1, MN1, ANO7, DAPP1, RNF168, FUT1, CRB1, RTL4, SH3BP2, CISD2, PANK1, LEP, MR1, ADORA2A, SPRY4, ALG13, FYB2, BEND4,
GALNT4, ASTN1, FBXO40, IPCEF1, ZNF678, SEC62, AGBL5, CLEC4F, COL4A1, ZNF518A, ALG10, OSGIN1, PI16, NR2E1, REXO1L1P, EVC, CDC42BPB, FAM111B, PHACTR1, YRDC, IDNK, CHMP1B, SYT15, ADORA2B, LYRM7,
ACVR2B, NSMCE4A, API5, RAP1B, EOLA1, OGA, SEPTIN1, CALB2, CCT6A, AQP3, EGFLAM, ZNF774, ZNF740, GPR55, ADCY3, UBE2B, CYP11B1, NAV3, SLC30A5, RUSF1, PRKAR2A, YWHAG, ANKH, SLC1A2, TSPYL1,
HIGD1B, ATXN10, FYRD1, DCAF7, UQCRQ, OPA3, CLEC18B, FERMT1, GTF2I, SLC41A2, CXCL5, USP31, BTG1, MRPL17, CNTNAP3, UTP23, ZNF3, RTL3, GSPT2, VPS37B, MSX2, PRTG, H3C11, NTRK2, CLDN1,
PHYH, SND1, ASB14, MAML2, GCSAML, BAG5, FOXO1, NUDCD3, RTL6, TLL2, CDYL2, DDX42, EGR1, SCAMP1, MTMR4, AQR, ZNF471, COBL, GPR83, DOLPP1, UHMK1, DIP2C, LRRC8C, P2RX7, XRN1,
PLAAT5, BAAT, GNAI2, ANKRD50, ICOS, GNB1, NAPB, ACTMAP, C15orf61, SLC25A42, FTO, RIMS4, PCLO, FBXW7, SRL, LY75-CD302, STAMBP, ICA1, PGAM1, ARID3B, BRSK2, CDHR1, STAG3L4, CMBL, ZBTB42,
TNFSF13B, NPM1, KLF9, PADI1, BCL2L15, COLEC11, NUFIP2, SLC36A4, GAREM2, PI4KB, CNIH1, CD93, ZNF382, ZNHIT6, HNRNPDL, PPM1H, GCC1, F11, NLN, SCML2, NEU3, MBNL3, MASP1, CD44, COA3,
CDYL, SMO, BCL2L1, TIGAR, ZNF135, PNRC2, CLEC2D, WNT3A, MACC1, KIF26B, GABRB2, RTN4RL1, KDM4C, CHD6, SLITRK4, RECQL, PDK3, QPCTL, KIAA0040, PRKAA1, FAM177A1, SPIRE2, BRWD1, PKLR, NPLOC4,
PAX5, ZNF33B, ZNF250, LRRC1, PRPF18, RBM4, LMX1B, PPP1R13L, RASAL2, SLC6A4, AK4, RPS6KA6, HOXA7, EIF2B3, HACD3, PDCD6IP, RTKN2, GALNT6, C2orf69, ZNF746, PAFAH1B2, SLC25A25, MEGF11, BOLL, PRKG1,
GANC, VXN, MKI67, KPNA1, CIB1, NOM1, ACSL6, ASH1L, FNBP1L, ZDHHC17, EPHA7, ALCAM, TRIM59, GAP43, CHIC1, PSG5, TRMT10C, OXLD1, LRRC28, TIMP2, STC1, ADRA1D, RHOBTB1, PCGF3, ZNF275,
TICRR, PRR20E, PDIK1L, SERPINB3, MUC21, RHOQ, SH3PXD2B, DCX, HECW1, MS4A14, CDK6, RAP1GDS1, TMEM35A, RAB2B, JOSD1, RPS23, GBP4, IVD, IPO7, VAPB, NSG2, VPS13C, ANKRD13B, MS4A7, SAMD12,
MAP9, ATXN1, LY75, ZNF587, PVR, NHLH1, GOLGA8B, SLC9A2, DMRTC1B, SAR1B, ZNF626, LYAR, CDHR3, AHCYL1, TMEM135, RAX2, WWP2, OTULINL, WDCP, SIRAL2, ATG13, DIXDC1, SLC2A2, RIMS2, MET,
FBXL17, DCC, SLC39A9, EIF4H, LAT2, KISS1R, EPM2AIP1, ARHGAP11A, ASB9, KPNA3, MAP4, BCAS3, PAX8, KCTD5, KRTAP4-12, ZNF619, MMP1, APBB3, SLC36A3, ZNF70, IQCK, NRCAM, PLEKHG7, RASA1, CCDC170,
BTNL9, AP1G1, ISL1, LDLRAD4, VIRMA, C9, KRT8, PDE6A, IKZF4, CASZ1, LIF, RDH13, C2orf15, GMEB2, PEA15, YIPF4, SLC1A3, CMKLR1, STARD7, BAGE2, PSMA4, OR2L13, NFYC, VAV2, SENP1,
CEBPB, PI15, PGR, PIGA, RHEB, GOLGA6C, USP46, PTPRO, SEC31B, SLC35D3, BMPR2, AIPL1, ERMAP, DAZ3, TOB2, DTHD1, KCNE1, GRAMD1C, TNFSF15, SYNDIG1, ORC4, PPP1R9A, TTC24, ACVR1B, FKBP5,
PDZD2, PRR20B, ZC3HAV1, BBS5, C6orf89, NIPA1, GFRA1, DAB2, RNF169, MGA, MMP8, SLC10A2, TTC9, VHL, SLC2A12, NXT2, FNBP1, PPTC7, PRKX, TANC2, KLHL28, ERLIN2, TMTC3, ERBB4, IL2RB,
PHF8, DUS4L, ANKRD29, PERP, EVI5, PLXNC1, EIF1, TBX3, ADAT2, CDPF1, LDAF1, CEP63, EVPL, BPNT2, AAK1, ARPP19, SLC18A3, SLC38A1, PCDH17, MTM1, HOXA5, DTX4, WDR1, IGDCC3, ABLIM3,
ATM, TTC3, ALX3, PFKFB3, CD36, BNIP3, MAP3K3, IPO8, PPFIA1, B4GALT6, ALG9, TNK1, JAK1, GJB2, DCTN2, CTSS, RGS6, GDF6, C5orf15, FBXO48, PPP1R3D, LSM10, LPGAT1, TENM4, SLC35F3,
PIP4K2B, STYX, SORT1, SLC24A1, NFATC3, GPR26, RNF26, VIPAS39, RABL3, MPEG1, KCNS2, PPP1R2, AMOTL2, XRCC4, LRP6, ADAM19, RAB11A, KLHL25, FLG2, FOXD2, BEND2, EPB41, EPHB2, SNX29, MAP3K2,
NETO1, CNGA3, STX3, UNC5B, HGF, CLASP2, PFKFB2, PIK3R3, TECPR2, LRRC58, RPS6KA3, MAN2B2, SESTD1, KCNK10, ARHGAP6, EXTL2, ANKRD13C, IL17RA, PRPS2, ZNF555, GLYAT, SLC12A3, FUT9, ZNF41, SLCO2A1,
ZIC5, BOD1L1, CXCL12, GIMAP1, PPP1R12B, LARGE1, FAM117A, TRMT61A, NLRP9, MRPS25, EPS15, RRM2B, CDC23, CDY1, FGF14, AASDHPPT, VAV3, GPER1, RHOA, CTXN2, PIP5K1C, MAP3K8, PIM3, HTR7, NFE2L3,
STX2, EPHA6, FAM216B, SH3PXD2A, SNX33, TM2D2, SOX3, ACTR1A, TBL1X, NCMAP, RASL12, PRR20C, SLC39A8, ADGRG2, SLC25A27, MAP3K13, PHTF2, H6PD, KCNJ12, RNF144A, ARHGEF38, MAST4, CDC42SE2, ZDHHC15, AMER3,
PPM1L, KIF2B, H2AC15, ATRNL1, SOX17, SLC30A4, NSF, CNDP2, PUS3, SNX18, ATP9A, LARS2, CFAP97, ADAT1, SYNPO2, AFDN, INSR, CTDNEP1, PXN, ZNF561, STK4, PCYOX1, RNF214, CIB2, BGN,
CBFA2T3, WDR36, PDPR, IRF8, ZNF747, PDXK, RIC3, DSC2, LINC02914, RFTN2, SEL1L3, CYCSP5, MAP6, FLYWCH1, CRHR2, RCAN1, ARID5B, C18orf32, CBFA2T2, MRPL30, EFCAB12, PURB, PFKFB4, KRT38, CACUL1,
PLEKHG4B, RPS6KB1, TXNL4A, DCAF10, LDLRAD3, BAGE3, TLN2, SIN3B, MBD2, FMN1, CX3CL1, SMURF1, RASA4, NDUFA10, INTS6, USP27X, ALDH1A2, ZFP30, ADAM11, ARHGAP19, GJC3, TSC1, IL38, CDIN1, SNX8,
HOXC5, ETV6, TGFBR2, DEFB4A, PDYN, SMIM43, RCL1, MAPKAPK2, NSD2, GRIN2A, GLS, KCNT2, GCNT1, TNFSF8, CADM1, SLC16A9, SP6, SIGLEC6, ZNF776, PLEKHA3, PRPF40A, AKAP7, TMEM215, SNAPC3, CKAP2L,
ZNF322, CLEC18A, CACNA1E, DCAF4L2, C20orf203, TRPS1, PPP1R14D, MIR646HG, TMEM50A, CACNG4, SEC11C, CCL20, NT5E, SOX1, THEM4, POLI, PXMP4, SLC7A1, SAP30L, TPPP, USP38, CDC7, SLC35E2B, RAG1, DUSP18,
CLINT1, ABCD2, SMG1, GIGYF2, FRMPD2, IFI44L, C2CD4A, TSR1, FBLN1, SPINK5, CHST11, PLXDC1, STIMATE, SART3, BAGE5, SETDB1, KCNN3, CDY1B, HERC5, TFCP2L1, UPP1, NCAPH, AMFR, SMAD5, ADCY2,
NADK2, PJA1, CFHR4, PRKCA, TSPYL5, MECP2, MSL3, SPAG9, SCAI, FZD3, GDA, TCF4, CCDC51, SSH1, KRABD5, TNNI1, BAZ2A, VSTM4, NFAM1, TAPBP, PAPOLG, SLC8A1, LPIN2, ZNF805, PTGER4,
ADAMTS5, PPP1R17, ZKSCAN3, PRRC2B, CPPED1, IRAK1, ABCA13, MYOCD, LPP, CA12, SNX6, SIKE1, BSPRY, PLIN4, SLC9A8, MLEC, TAF8, DEFA4, CEP350, HAS3, SYT3, ZNF407, XYLT1, CYP51A1, POU2F2,
PIK3CA, KCNJ18, PLXNA4, ST6GALNAC3, SLC11A1, CLEC16A, COX11, LCORL, NRGN, SLC27A4, EPM2A, CELF1, SSBP2, ANKRD52, MXD1, FCGR1A, TMEM26, ZBTB8A, ANTXR1, FSD1L, TMTC1, RSPO2, ZKSCAN2, ADAMTSL3, FGFR1,
CLMN, ZNF10, CDCA7, NME9, FAM120AOS, SFXN3, ZNF572, GLCCI1, FCAMR, CHL1, WHRN, RHAG, WDR33, SUDS3, CD59, TBL2, GPR137C, ZC3H12B, PHF20, DNAJC11, ZC3H12C, XRCC2, PRF1, ZNF665, MAPKAP1,
ENC1, TMED7, MYO10, CPT1A, XIAP, EPHA5, RBM15B, FSTL1, PARVA, SLC22A20P, GAD1, GRP, LANCL2, FMO2, SLC5A11, TMX3, CREB5, CD84, SPRY3, RBFOX2, FZD4, SMYD1, ERCC1, UGGT1, TMEM220,
ADAM22, HNRNPA3, TFDP1, ENTPD1, AHSG, NUTM2D, REST, H2BC21, ETF1, HPGD, KLHDC8A, ATP6V0C, TNRC6B, NUTM2G, CREBZF, TMEM71, IKZF2, SLC5A3, DMRTC1, BCDIN3D, WNT8A, TMX4, ERICH3, ZNF618, WIPF2,
ZDBF2, GOLGA7B, IGSF10, ACACB, RABGAP1, PAIP2B, LYZL2, UNC5D, SUPT6H, RPL23A, RECQL5, NCBP1, SRSF10, ZNF680, EYA2, AHNAK, MBD5, ZBTB41, ZBTB39, AP3M1, ATP6V0D2, MXD3, KRT85, FXR1, JAM3,
ZHX3, SPATA13, WIPF1, SLCO3A1, NLGN1, APBA1, DIRAS2, TMEM86A, NBPF11, THAP6, KDM2A, BNIP2, YES1, PIM2, KRTAP5-4, FAIM2, IPMK, CACNA1B, PLEKHB1, KSR2, FMNL3, WNT5A, RD3, ZNF365, DTNA,
DOK4, HSPA12A, TUSC1, TBC1D12, TP73, WDR43, LZTS1, ONECUT1, RIMKLA, KCNIP3, SMC1A, ABAT, CHST3, NDRG3, ZNF652, DAZ2, MKLN1, RBFA, GRK6, IFNLR1, ATP8A1, LCLAT1, PKD1L2, GPR68, MARK1,
SPOPL, EDA, KMO, SV2B, HEXIM1, ZNF445, MMGT1, ECI2, ARHGEF17, AFF2, FAXC, STXBP5L, SAMTOR, TPCN1, AGAP1, BMPER, PDP2, RGS2, ZFP41, HNRNPD, NECAB1, CLIP2, ZNF24, NKX3-1, RBM41,
NWD2, SLC35E2A, OPCML, HLF, IRF4, SLC43A2, PGBD5, BBS12, SNRPE, LONP2, NADK, DTWD2, HERC3, CD163L1, AQP2, GPRASP1, IREB2, UBE2J1, PUS7L, QTRT2, FUBP3, KIF1A, TMEM132D, ZDHHC21, VSX2,
CRYGS, PGF, SULT1C2, MOB3B, SMPD3, TCAIM, KCNG3, ZNF385C, CDH5, UBQLN2, MICOS10, ARGFX, SCN2B, ZDHHC13, PPP1R16B, ERAP1, VSX1, TNRC18, PAK1, TGFB2, PAPLN, LEMD3, DAZ1, HNF1B, POLR1F,
PLB1, SRSF1, ATG2B, DAZ4, RUNX1, POLE, EEF2, EFHD1, SLC6A20, APBB2, IRX2, UIMC1, ANO3, PROX1, PRR20A, ADGRG1, MBD4, NIBAN1, RHOBTB3, ATXN1L, RAB22A, SPAG11B, PLGLB1, CFHR3, FREM2,
TPD52, ALDOB, HSPH1, THNSL1, ABL2, SORCS1, RAB3B, LASP1, MME, PRR5L, KCTD9, LINC02693, PLS1, LDB3, PTPRT, KCTD20, ZCCHC7, HNF4A, TOX4, RNF180, NEBL, RAB6A, PGAP1, H2BC13, PRSS55,
TFEC, PPP4R1, WDR89, ARMCX6, UBE2L3, HIP1, PCNA, PCSK1, ZDHHC3, CALCOCO2, GNG12, POLR2C, TPM1, MTUS1, CMTR1, TMEM150C, LRRC2, CMPK1, PHLPP2, C11orf58, SELENOP, SLC9A1, FIGNL2, VGLL3, SEH1L,
TIPARP, IPO11, PPM1A, ULK1, B3GNT9, ZBTB34, NSUN4, CAVIN1, GNAT1, RBBP5, SHISA9, DENND5B, FBXO2, KCNK3, GPR22, KAT6B, ITGA4, GRPEL2, RASGEF1A, SLC1A7, SCAPER, MYPN, SOWAHA, FABP2, POT1,
CACNB4, DCAF17, SAMSN1, SPRY2, HCAR1, DKK2, DSTN, KCNV1, KCTD15, PAG1, TRIM39, PTGR3, ABI2, GABRG2, WBP4, TMEM200A, COMMD2, COX8C, LARS1, LCOR, CAV1, BCAP29, ZNF546, TOP1, SLC11A2,
VANGL1, GMPR, USP40, CCSAP, TXNRD1, DOCK3, CAPN3, SH2D4B, LPAR5, PI4K2B, STX16, XPO4, VMA21, RCHY1, VDR, APLNR, SACM1L, IFRD1, CTDSP2, EIF1AY, PPHLN1, KIT, METAP2, PTMA, ITCH,
CAVIN4, MARCHF6, PRR11, ACE2, CLMB, PHF13, LMTK2, EN2, TENM2, PGM3, ALMS1, GLB1L2, CCNG2, POF1B, KEAP1, PCDHB7, USP9Y, ATP1B1, RUFY3, ACP1, THSD7A, PRR20D, KAZN, TMEM268, PPP1R26,
KIF21B, CYP1A1, BORCS7, PALLD, RBMS2, LGSN, L2HGDH, EHD4, LYRM9, CYP26A1, MPP2, PLA2G4C, LGR4, ITPR1, DBT, RAP1GAP2, ETNK1, PIN4, BOD1, NT5C2, KCNG4, OTUD4, SLC26A7, DUSP3, CDK5R2,
LRRC55, PPM1B, MTMR3, PTCD3, TMEM140, BCO2, ST8SIA4, HCLS1, TMEM237, SLC41A1, CD80, NR2F2, SLC35E1, RBMS3, XKR5, CLU, MAPK1, FOXN2, ZNF480, RBP7, DCAF4L1, TP53RK, HIGD1A, OSBPL2, ADGRE2,
FAM199X, MYO5B, GMFB, DHX8, ODF2L, FAM167A, RNF24, GDAP1L1, ARHGAP31, MCFD2, C21orf91, ARHGAP35, SPEF1, SMCR8, ZNF583, SLC5A12, FBXO22, STRADA, TP63, PLEKHA2, KLHL7, FGF12, CLCN6, SLC17A8, SLC22A15,
CD300E, SF3B3, TXNDC17, PRR34, ZNF146, ZNF202, C1orf52, C1orf56, TMEM213, NANOS1, CNTNAP3B, SFRP1, HLA-DMB, MEAK7, TUBB1, PLPP5, GPR85, CHFR, MCC, SYT12, ELOVL4, SPSB4, SIRPB1, UBFD1, SUV39H2,
TPK1, CCNL2, MFAP1, ZBTB38, SNAI2, MROH1, FBXO45, SLC10A7, ST6GALNAC5, ANKS6, ELAVL1, CD276, RIMBP2, APOL6, ST6GALNAC1, VWA1, REEP3, CHRNB2, STC2, ENTREP3, ABCA3, GPR107, STEAP3, TRIM9, RCC2,
TLCD3A, CCNJ, PDE1B, HMG20A, SMDT1, ADRB1, SH3TC2, EFHD2, FASTKD2, TSPAN3, DEFB4B, SEPTIN3, C4orf33, TMEM151A, LHFPL3, TAF5L, LRRC20, SGIP1, BHMT2, NUDT18, ZNF764, SERPINB4, EIF2S2, PSG3, MSL1,
FAT3, KCNH1, KCNJ15, ZNF398, MDN1, ENAH, FBXO10, CYFIP2, MTRF1L, CLEC4D, DCP2, MMACHC, CNR1, KPRP, PTPN21, ENTPD7, SRRM4, GYPE, RHBDD1, TACC1, FAM174B, LRP8, MYO6, ZMIZ1, MMD2,
CARF, FLT1, HOXD8, SLC22A23, SOX6, STK40, DMRTC2, PSORS1C1, BORCS5, RBM14-RBM4, TBC1D2B, KDM5C, CYP20A1, RBBP4, ATP2B2, UBE2F, TTPA, ZNF577, SLC8A3, RPAP2, SARM1, ANKRD45, AARSD1, PTPN14, ZNF664,
RERG, PABIR3, IL6ST, PDZRN3, PCK2, TMOD2, DHX33, TRPC3, NAV1, METTL8, RMND5A, CCDC6, ELAPOR1, IRAK3, CEACAM7, INKA2, RNF217, CDKL3, SERPINB9, RALGAPB, OSBPL8, KIF1C, PODXL, RASSF5, ATP6V1C2,
HS6ST2, PPARGC1A, SLC7A11, GRM6, ELK3, VCF2, JAKMIP3, H3-3B, SULT2A1, MCTS1, EFNB2, GREM1, TTC19, SEMA3D, AGO4, SOAT1, CD47, TRUB1, EDAR, LHCGR, ANGPT1, ARL3, LRPAP1, CCL16, NBPF15,
NAPG, PGAM4, GRB2, ADGB, ETS1, JAK3, SLC26A2, CCL11, LIFR, ARSD, GLUL, RETREG3, UBALD2, UVRAG, WEE2, IL1RAP, PML, PRDM16, HTR4, UNC119B, PPP1CB, CYP3A5, TATDN2, CDS2, ADCYAP1R1,
PRLR, RNF157, DMBX1, MGAT4A, DDO, ALKBH8, PPP1R14C, PPM1E, NOS1AP, BMP2, PANK3, CD302, GLRX, PKHD1L1, LIX1, SMC5, IL17RD, SCN3B, CRNKL1, PTPN1, KLF12, DDX6, CLCN4, RIOX2, TSHZ2,
CREB3, TRAF3, MRAP2, BPTF, COL14A1, KIAA1143, GINS4, RPL34, PSMA3, KHDC4, PDGFRA, MGAT2, MPP7, SORBS1, NKAIN1, MCUR1, HDAC9, NAGA, STRN, NXPH3, H2AC11, DIRAS1, EPG5, AGFG1, CDH20,
ATP10B, A1CF, GRM7, SPHKAP, SNTB1, TM4SF18, SPIB, ASCL1, TRNAU1AP, NFIB, KLHL18, SP8, ZNF93, WBP1L, KCNJ14, FAM161A, ITGAM, FRS2, CCDC93, PPP3R2, PALM2AKAP2, MARCHF1, PIGL, TPRG1L, AMBP,
SYT14, ADAMTS6, TIGD3, PALMD, SLC60A1, GPCPD1, AQP7, EYA4, PHLDA1, TRIM60, TOR1AIP2, FCMR, SNTB2, TMEM101, DNAJB12, CHTF8, ZBTB8B, ADAMTS13, IPPK, PTPN20, VASH1, UBE2D4, EFR3B, ORC5, RBM27,
PCDHB5, IPO9, ANGPTL1, MAPRE2, ATP5PF, GOLGA6L9, FAM222A, HMX1, NOL9, CRY2, SLC2A13, HBB, ANKRD34B, COL5A2, RFX5, ADIPOQ, CRP, GLRA4, ANKRD33B, LRRC3B, PGM2L1, PLGLB2, MIEN1, SYNGR1, PKP1,
FLVCR1, CDKN2AIP, PIWIL1, USP15, BICRAL, R3HDML, OPRK1, BHLHE22, NRSN1, TRAPPC13, GID4, CLMP, ITGA2, SLC16A12, EXOC5, ZNRF2, NEK1, FCRL4, TMEM233, PKIG, IRF2, DRC8, RO60, DPH3, BNC2,
FANCF, ZNF160, CCDC85C, ZNF793, BTN2A2, GJC1, RAPGEF5, CAMSAP2, GTF2F1, RPL32, CNTN2, DOK3, LRRFIP2, GAS7, UBLCP1, TMEM209, MEGF9, ZEB2, METAP1, VOPP1, ECT2L, ACSL5, ANKRD49, LUC7L2, KLHDC10,
CNNM3, CILK1, GCNT4, CSTPP1, LIMCH1, PARD6B, MZF1, ZC3H6, ADCY1, SEC63, STXBP4, RAPGEF4, SUPT7L
